Organism: Homo sapiens
Source: Harmonizome dataset PFOCR Pathway Figure Associations 2024
Set type: pathway
Association: protein-pathway associations extracted from figures in published literature
Measurement: association by literature curation

Genes (10):
- FOXC2 (forkhead box C2)
- HEY1 (hes related family bHLH transcription factor with YRPW motif 1)
- NRP2 (neuropilin 2)
- SOX18 (SRY-box transcription factor 18)
- SOX7 (SRY-box transcription factor 7)
- EPHB4 (EPH receptor B4)
- HEYL (hes related family bHLH transcription factor with YRPW motif like)
- PROX1 (prospero homeobox 1)
- HEY2 (hes related family bHLH transcription factor with YRPW motif 2)
- FOXC1 (forkhead box C1)

Gene list: PMC3134408__F1
Proposed molecular pathways in arterial, venous and lymphatic specification in a developing embryo (Pathway Figure Optical Character Recognition, )
Study: PMC3134408
Link: https://pfocr.wikipathways.org/figures/PMC3134408__F1.html
